Estrogen resistance syndrome ORPHA:785
Homo sapiens, Enrichr library Orphanet Augmented 2021

Set type: genes associated with a disease
Resource: http://www.orphadata.org/

Genes (101):
ABCA10 ABCA5 ABCA6 ABCA9 ABCC9 ABCG1 ADHFE1 ALPK1 ANGPTL1 APOL3 APPBP2 ATOSA ATXN1 ATXN7 BCAS3 BCL6 BLNK C1QTNF7 CCDC170 CD163 CDC50B CFLAR CILP CMAHP CMYA5
CREBRF CYP4Z2P DENND2D ESR1 FBP1 FGL2 FMO5 FPR3 GBP1 GBP2 GSAP GTF2IRD2B HIPK3 INPP4B JAK1 JAK2 KAT2B KLF8 KLHDC1 KYNU LDLRAD4 LNPEP LRRK2 MAP3K2 MGP
MLYCD MON2 MR1 MSR1 MTSS1 NBPF10 NBPF19 NCOA3 NIPAL2 OAS2 PDE4DIP PGR PHC3 PIK3C2G PIK3R1 PRG4 PRLR PZP RBL2 REL RNF144B RORC SCUBE2 SH3BP5 SIDT1
SLC24A3 SLC46A3 SMARCA2 SMIM14 SNED1 SNRPGP4 SNX29 SOS2 STAT2 STEAP4 SYCP2 SYNE1 TCAF2 TCP11L2 TET2 TGFB3 TNFSF10 TPRG1 TRPS1 TSPYL5 TXLNB VPS13B XAF1 YPEL2 ZFP3
ZMAT1
